GO term: ubiquitin ligase complex
Species: Sus scrofa
Database: Gene Ontology annotations
Description: A protein complex that includes a ubiquitin-protein ligase and enables ubiquitin protein ligase activity. The complex also contains other proteins that may confer substrate specificity on the complex.
Identifier: GO:0000151
Parent terms: is a intracellular protein-containing complex; is a transferase complex
Child terms with annotated genes: nuclear ubiquitin ligase complex (38); cytoplasmic ubiquitin ligase complex (10); cullin-RING ubiquitin ligase complex (197); HULC complex (3); GID complex (4); LUBAC complex (4); BRE1 E3 ubiquitin ligase complex (2); Parkin-FBXW7-Cul1 ubiquitin ligase complex (2)
Aspect: cellular component
Evidence codes: IBA biological aspect of ancestor; IEA electronic annotation

Genes annotated directly (1):
- RING1 (ring finger protein 1): part of, IEA; IBA

Genes annotated directly: part of, IEA (44):
A0A8D0P6A0 A0A8W4FIM7 ASB2 BRAP BRCC3 CAND1 DYRK2 ELOB FBXO4 FBXO8 GID4 GID8 GPR37 KCMF1 KLHDC1 KLHDC2 MIB2 MKLN1 NEDD4 PPIL2 PRKN PRPF19 RANBP9 RBBP6 RMND5A
RNF168 RNF2 RNF20 RNF40 SMURF2 STUB1 TIFA TOPORS TRAF2 TRAF6 TRIM27 UBE2C UBE2E1 UBE4A UBE4B UBOX5 UBR4 USP7 WDSUB1

Genes annotated directly: part of, IBA; IEA (8):
ASB1 UBR2 RNF11 ASB12 UBR1 UBE3D RNF8 TRAF7

Genes annotated directly: part of, IBA (16):
- FEM1B (fem-1 homolog B)
- ANKIB1 (ankyrin repeat and IBR domain containing 1)
- UBR3 (ubiquitin protein ligase E3 component n-recognin 3)
- ARIH2 (ariadne RBR E3 ubiquitin protein ligase 2)
- RNF14 (ring finger protein 14)
- ABTB1 (ankyrin repeat and BTB domain containing 1)
- RNF217 (ring finger protein 217)
- RNF144A (ring finger protein 144A)
- FEM1A (fem-1 homolog A)
- FEM1C (fem-1 homolog C)
- RNF19A (ring finger protein 19A, RBR E3 ubiquitin protein ligase)
- F1S6C0
- ARIH1 (ariadne RBR E3 ubiquitin protein ligase 1)
- RNF19B (ring finger protein 19B)
- RNF144B (ring finger protein 144B)
- AMFR (autocrine motility factor receptor)

Further genes annotated to more specific terms (221):
FBXL8, ANAPC10, A0A8W4FHE4, CDC16, KCTD10, A0A286ZHX0, SHARPIN, SPSB4, KLHL21, FBXO44, MAD2L2, A0A8W4FAJ6, FBXW11, RNF31, CKS2, PLEKHN1, FBXL13, UBE2J1, GAN, CDC20B, TRPC4AP, WDR77, A0A4X1USS0, ZYG11A, DCAF16,
RANBP10, BABAM2, DEPDC5, DCAF4, KLHL35, KLHL12, KLHL9, KLHL22, BMI1, KLHDC3, CBX2, SEL1L, KLHL28, RBX1, KCTD5, NCCRP1, KLHL30, LRRC75A, GLMN, DCAF5, FBXO46, SOCS2, DCAF1, RAB40C, FBH1,
KBTBD2, FBXW7, KBTBD3, ANAPC1, TNFAIP1, CBX6, OS9, FBXL16, ENC1, KBTBD6, APPBP2, RBCK1, ZSWIM6, SPOPL, FBXO22, UBE2A, FBXO45, FBXO31, RNF7, LRR1, PRAME, ANAPC4, DCAF6, KLHL4, SPSB3,
ARMC5, LRRC58, A0A8W4FNH2, DCAF10, CUL1, FBXL7, KLHL10, HDAC6, CDC23, LOC100517830, PCGF2, KLHL15, KLHL23, CUL2, ANAPC11, FBXO11, SPSB2, CBX4, KBTBD13, DCAF13, SYVN1, A0A286ZRG3, KLHL2, ZSWIM4, PHC2,
CUL4B, RMND5B, LOC100517101, DET1, FBXL18, AMN1, A0A5G2RAW8, DDA1, USP47, LRRC41, FAM8A1, VHL, CUL7, KLHL20, KLHL41, PCGF6, KBTBD7, KLHL13, DCAF8, KLHL8, COP1, COMMD1, FBXL17, LOC100625127, ANAPC16,
FBXL15, F1SPW0, DCAF12, A0A286ZW56, ERCC8, WDTC1, KEAP1, SKP1, DCAF12L2, FBXL22, F1RI37, FBXW5, CKS1B, KCTD2, DCAF15, IVNS1ABP, KLHL26, PCMTD1, SPOP, FBXL3, CBX7, KLHL32, CUL3, KLHL25, CCIN,
CRBN, FBXW8, OTULIN, FBXL21, LOC100737881, ASB4, FBXO42, BARD1, A0A287AHD6, FBXO15, KLHL7, ANAPC15, ZSWIM8, BRCA1, BRCA2, PCGF1, FBXO17, SOCS7, LOC100737926, ZYG11B, FBXO32, HERPUD1, DTL, KLHL29, KLHL24,
FBXW4, VCP, ANAPC7, WDR26, ANAPC13, CUL5, A0A287AB25, KCTD13, KLHDC10, FBXL6, KBTBD12, KLHL42, KBTBD8, TRIM21, FBXO9, KLHL38, DCAF7, ASB9, KLHL36, KLHL40, KLHL6, KLHL18, TMEM183A, DCAF17, CUL9,
FBXL5, A0A8W4F7C7, SAMD7, ANAPC5, CUL4A, CDC20, UBE2S, FBXO39, BTRC, AMBRA1, SKP2, FBXL2, PCGF3, PCGF5, DDB2, FBXO48, CCNF, PLAA, CACYBP, CDC26, ZSWIM5
